HOXC13 (homeobox C13)
Homo sapiens, ChEA3 tissue library, breast

Content: genes co-expressed with the factor in samples of this tissue

Co-expressed genes (300):
TDG, HOXC11, IL17D, MCRS1, LYSET, ESRP2, MYBL2, NDUFB10, CNOT11, DCTPP1, GNPNAT1, CDS1, PRMT6, JPT2, MRPS34, AP2M1, MDH2, IGSF3, UBFD1, STRA13, G6PD, SLC25A39, NHP2, DOLPP1, DDX23,
TIMELESS, UQCC4, RPS2P5, TBC1D30, ZNF48, ATIC, HSPB1, TOR3A, HSD17B10, PPP2R2C, TDH, SLC61A1, DPP3, NUDT16L1, PIP4K2C, MAGEF1, ZNF174, MOAP1, AIFM1, MSRB1, TMEM106C, ATP5F1B, SAPCD2, HMCES, MRPL28,
CDC50B, MISP, SLC35A1, SRSF9, NOMO1, ALKBH1, FOXA1, TPD52L1, USP10, CKMT1B, EARS2, RMI2, C9orf43, ZDHHC12, PYM1, DOLK, THOC7, CDK4, DCLRE1B, SMARCD2, HMGN1, BOLA1, GRHL2, SQLE, CLIC3,
ENSA, MSX2, POP7, KANSL2, AP1S1, CKMT1A, PARL, ZSCAN32, IPO4, ARPC1A, LAPTM4B, HNRNPAB, TMEM183A, RARG, FAM120AOS, RAB15, SEPHS2, SF3B4, MAZ, NDUFB9, APH1A, GSKIP, INTS14, DNAJA3, P2RY2,
TACO1, UFSP1, TSFM, TARBP2, PCYT1A, TMEM177, MRPL9, NCBP2, LRRC73, RNF139, RUSC1, CBFA2T3, GSPT1, AHSA1, PSMD6, HARS2, SHROOM2, FAM86HP, TUFM, GPR27, CDH1, NDUFAB1, ARF3, CS, STUB1,
AHCY, KDF1, ID1, FAHD1, MAIP1, FLYWCH2, FRAT2, TBX2, TMEM185B, TFAP2C, TRAP1, WDR5, DDX28, CACNG4, YDJC, PROSER1, FBP1, GNB2, CHMP1A, UBP1, SMG7, AP1M2, SPATA2, DHCR7, PPM1H,
COA4, RAB1B, CRB3, TRIAP1, PRELID1, RAD23B, NELFCD, RCC1L, RBBP7, PRCC, KIF22, WASHC5, GRIP1, PRR5-ARHGAP8, CBX2, RELL2, DNPEP, EIF3C, FAM241B, ZBTB42, RPS2, TBK1, GNG13, GYG1, MRM2,
KRT8, GOLGA5, ATXN7L3B, DIP2B, STARD10, HCN2, SERTAD3, ATP5MF-PTCD1, UNC119B, LEO1, UBL3, EXD2, NHLRC1, COX4I1, PPP4C, RRN3, ZNF410, AKT1, AAMP, OXSM, GCSHP5, PTPA, ZNF287, NDUFB11, KRT18,
METTL1, ANGEL1, ZNHIT2, PCDHA6, SLC25A1, SLC9A2, PGP, NBN, KIF21A, USP43, REEP5, LTAP1, ANKRD52, ENOX2, RAB25, PCCB, ALKBH2, VAPB, NOMO2, RRS1, NCAM2, TMEM141, TAF11, ZNF664, IPPK,
FAM222A, MANEAL, DBNDD1, SDHAF1, TWF1, MYL12B, CEP15, DARS2, TIGD3, OVOL1, RP11-423H2.1, MTA2, SETD3, LDOC1, TMED10, RPE, MAP7, LNX2, ADRA2C, SCYL2, ENOPH1, VAV2, PIAS3, NIPSNAP1, PFN2,
GPRIN1, COX6A1, ABITRAM, POLDIP2, WDR4, PIERCE1, UNG, BCAS2, CFL1P5, TMEM191A, SLC25A38, TEN1, CERS2, BAHD1, E2F6, DLX3, RAN, XPOT, PCBP2, DNPH1, MAPK6, JUP, ATMIN, DLST, NQO1,
AREL1, FUBP3, SLC25A13, RFC3, ORC5, TRIM37, EEF2KMT, AAGAB, SLC39A1, LRRC1, TOP1, PPP1CA, SYNGR2, STX6, AP4E1, MRPL12, PA2G4, BCAS3, GTF3C1, UCK1, ISOC2, GSR, ITPK1, SLC29A3, PRR13
